Structure: anal fin distal radial
Species: Danio rerio
Database: Alliance of Genome Resources curated wild-type expression
Description: Rod-like internal median skeletal support bones of the anal fin, which articulate with the lepidotrichia distally.
Identifier: ZFA:0000646
Synonyms: anal fin distal radials
Parent terms: is a anal fin radial; part of anal fin pterygiophore
Aspect: zebrafish anatomy

Genes expressed here (1):
- dlx5a (distal-less homeobox 5a): (Larval:Days 14-20, RNA in situ) PMID:24858471
